Organism: Candidozyma auris
Source: Gene Ontology annotations
Aspect: molecular function
Evidence codes: IEA electronic annotation

Genes annotated directly (2):
- B9J08_000145: enables, IEA
- CJI97_000150: enables, IEA

Further genes annotated to more specific terms (53):
B9J08_000067, B9J08_000155, B9J08_000317, B9J08_000561, B9J08_000587, B9J08_000803, B9J08_000810, B9J08_000811, B9J08_000897, B9J08_000970, B9J08_001137, B9J08_001311, B9J08_001416, B9J08_001427, B9J08_001463, B9J08_001823, B9J08_001869, B9J08_001971, B9J08_002203, B9J08_002403, B9J08_002608, B9J08_002623, B9J08_002676, B9J08_002987, B9J08_002999,
B9J08_003387, B9J08_003478, B9J08_003828, B9J08_003988, B9J08_004138, B9J08_004258, B9J08_004613, B9J08_004653, B9J08_004970, B9J08_005002, B9J08_005213, CJI97_000073, CJI97_000564, CJI97_000589, CJI97_001177, CJI97_001188, CJI97_001293, CJI97_001579, CJI97_002156, CJI97_002199, CJI97_002530, CJI97_002729, CJI97_003462, CJI97_004201, CJI97_004254,
CJI97_004306, CJI97_004348, CJI97_005450

GO term: cytoskeletal protein binding
Binding to a protein component of a cytoskeleton (actin, microtubule, or intermediate filament cytoskeleton).
Identifier: GO:0008092
Parent terms: is a protein binding
Child terms with annotated genes: actin binding (35); tubulin binding (15); myosin binding (3)
